Organism: Rattus norvegicus
Source: Gene Ontology annotations
Aspect: molecular function
Evidence codes: IEA electronic annotation; ISO sequence orthology

Genes annotated directly (1):
- Pde3a (phosphodiesterase 3A): enables, IEA; ISO

GO term: 3',5'-cGMP-inhibited cyclic-nucleotide phosphodiesterase activity
Catalysis of the reaction: nucleoside 3',5'-cyclic phosphate + H2O = nucleoside 5'-phosphate; catalytic activity is decreased in the presence of cGMP.
Identifier: GO:0004119
Parent terms: is a 3',5'-cyclic-nucleotide phosphodiesterase activity
